# PMC7426400-Data Sheet 1.docx-13-CEBPB CEBPB

Organism: Homo sapiens
Source: Enrichr library Rummagene transcription factors
Set type: gene sets mined from supplementary tables of open-access papers
Resource: https://rummagene.com/

Genes (11):
E2F4 ETS1 GATA1 IRF3 MYBL2 NR2F2 RXRA SREBF1 TAF1 TAF1L USF2

Study: PMC7426400
